# base-excision repair

Organism: Homo sapiens
Source: Harmonizome dataset GO Biological Process Annotations 2023
Set type: biological process
Association: gene-biological process associations from curated gene annotations
Measurement: association by literature curation

In base excision repair, an altered base is removed by a DNA glycosylase enzyme, followed by excision of the resulting sugar phosphate. The small gap left in the DNA helix is filled in by the sequential action of DNA polymerase and DNA ligase. (Gene Ontology, GO_0006284)

Genes (37):
- ADPRS (ADP-ribosylserine hydrolase)
- APEX1 (apurinic/apyrimidinic endodeoxyribonuclease 1)
- APEX2 (apurinic/apyrimidinic endodeoxyribonuclease 2)
- DNA2 (DNA replication helicase/nuclease 2)
- ERCC5 (ERCC excision repair 5, endonuclease)
- ERCC6 (ERCC excision repair 6, chromatin remodeling factor)
- FEN1 (flap structure-specific endonuclease 1)
- HMGA2 (high mobility group AT-hook 2)
- HUWE1 (HECT, UBA and WWE domain containing E3 ubiquitin protein ligase 1)
- LIG1 (DNA ligase 1)
- LIG3 (DNA ligase 3)
- MPG (N-methylpurine DNA glycosylase)
- MUTYH (mutY DNA glycosylase)
- NEIL1 (nei like DNA glycosylase 1)
- NEIL2 (nei like DNA glycosylase 2)
- NEIL3 (nei like DNA glycosylase 3)
- NTHL1 (nth like DNA glycosylase 1)
- OGG1 (8-oxoguanine DNA glycosylase)
- PARG (poly(ADP-ribose) glycohydrolase)
- PNKP (polynucleotide kinase 3'-phosphatase)
- POLB (DNA polymerase beta)
- POLD1 (DNA polymerase delta 1, catalytic subunit)
- POLE (DNA polymerase epsilon, catalytic subunit)
- POLG (DNA polymerase gamma, catalytic subunit)
- POLL (DNA polymerase lambda)
- POLQ (DNA polymerase theta)
- PRMT6 (protein arginine methyltransferase 6)
- RPA1 (replication protein A1)
- RPA2 (replication protein A2)
- RPA3 (replication protein A3)
- SMUG1 (single-strand-selective monofunctional uracil-DNA glycosylase 1)
- TDG (thymine DNA glycosylase)
- UNG (uracil DNA glycosylase)
- USP47 (ubiquitin specific peptidase 47)
- WRN (WRN RecQ like helicase)
- XPA (XPA, DNA damage recognition and repair factor)
- XRCC1 (X-ray repair cross complementing 1)

Link: http://amigo.geneontology.org/amigo/term/GO_0006284
